Organism: Homo sapiens
Source: Harmonizome dataset TISSUES Text-mining Tissue Protein Expression Evidence Scores
Set type: tissue
Association: protein-tissue associations from automated text-mining of biomedical literature
Measurement: association by text-mining

Genes (1641):
ABCB1, CALCOCO2, CASP3, TP53, SI, CDH1, OCLN, AKT1, BAX, TYMS, TOP1, CCND1, TJP1, PTGS2, ANXA5, TNFSF10, HRAS, CDKN1A, MUC2, KRAS, NRAS, ABCG2, BIRC5, CASP8, HNF4A,
CDX2, EGFR, PARP1, ABCC3, CXCL8, CASP9, CA7, TNF, CLDN1, ABCC2, CYP3A4, IL1B, BCL2L1, CLDN7, SLC15A1, JUN, MLH1, FURIN, NPC1L1, VDR, MRPS7, CDK2, NR1I2, MMP7, CHEK1,
DPP4, SRC, CLDN4, PROM1, NQO1, MMP2, APOB, FN1, HDAC9, CCNB1, CDK4, TYMP, CD44, APC, MMP9, H2AX, NFKBIA, ALPI, ALPG, TFF3, ALPP, ALPL, SYNE1, MTOR, CDX1,
MUC1, XIAP, CTNNB1, PPARG, LCT, SLC36A1, SLC11A2, NTS, UGT1A1, TNFRSF10B, ODC1, HNF1A, MUC5B, UGT1A6, CEACAM5, GSTA1, SLC35A2, SMAD4, PIGR, CYP1A1, CFTR, MSH2, STAT3, B3GAT2, TF,
EPCAM, DNMT1, SLCO2B1, SLC16A1, FASLG, TGFB1, FTH1, ICAM1, AXIN1, GSTA2, ALB, VIP, CDK1, PPIG, GSTA4, INS, CCL20, IGF1R, UGT1A9, DNMT3B, AHR, CDC25C, NOX1, GSTA3, LPA,
VEGFA, SLC10A2, FTL, UGT1A10, CEACAM1, PCNA, NR1H4, CAT, SELE, RAC1, TFRC, RAC3, CEACAM6, HDAC1, UGT1A8, TLR5, ERBB2, LOX, CA9, LGR5, HIF1A, C19orf48P, ABCC1, MAPK8, IGHV3-30,
LGALS7, MUC3A, AURKB, GAST, H3-7, CASP7, H3-3B, H3-3A, GPX2, HSPA4, MET, SLC2A2, DIABLO, TLR4, HEPH, ABCC4, CCKBR, ZHX2, CSN1S1, STAT1, PIK3CA, UGT1A5, HSP90AA1, MTTP, MAPK3,
FLT1, CDKN2A, UGT1A7, IFNA1, GSK3B, PXN, GSTP1, DEFB4A, UGT1A3, ENPP7, MAPK14, APOA1, LTF, PTEN, MYLK, SOD2, IGF1, TOB1, CDC42, IL6, UGT1A4, ANPEP, EIF2AK3, MYC, CAV1,
MCRIP2, AIFM1, PTPA, NTSR1, SLC26A3, CLDN3, ABCA1, FOS, CDKN1B, ZEB1, CYBRD1, DNTT, SLC46A1, SLC5A6, CTNND1, TNFRSF1A, DPYD, SREBF2, PPARA, SLCO1B3, KDR, TRPV6, ZBTB10, MVP, PCSK6,
ATM, KLF4, TSPO, MIR145, CRYZ, PCSK7, RGS19, CD55, LEF1, SRSF1, DNAH8, APOA4, GPX1, MYLK3, TLR2, SLC25A26, GLB1, PLAU, F2RL1, CDC25A, MGMT, FADD, GAPDH, CXCR4, TAP1,
SAT1, TIAM1, DECR1, GPX4, SLC40A1, CDH17, NHERF2, ERBB3, HNF1B, MARVELD2, ITGA2, CD79A, NOXA1, JUP, TNIK, AK6, HMGCR, IL2, RNGTT, UPP1, PLK1, GATA6, SLC2A1, ERCC1, ACTB,
AXIN2, TCN2, FABP6, RBP2, XAF1, MSH6, CD86, PBK, TFF2, NR1I3, CSK, ACTG1, CSE1L, AREG, FABP2, BCL2L11, S100G, GSTT2, WNT3A, BIRC2, MX1, TERT, SLC22A1, AKR1B1, GSTT2B,
NHERF1, BCL2, CDK6, CXCL10, ST6GAL1, RHAG, SLC19A3, MUC12, IGFBP2, SP1, GPX5, ESR2, MUC4, PRKDC, F2, TOLLIP, RB1, KRT20, SLCO1B1, HMOX1, IRF1, SLC2A5, CYP1A2, BIRC7, SCARB1,
ALOX5, TXN, STX3, HAMP, MGAT5, TJP2, ESR1, ANG, IGFBP7, BSG, CEL, BECN1, ITGB4, KRT23, CYP24A1, KRT18, HGF, RELA, IGF2, PDCL2, EZR, TOP3A, CD24, SULT1A1, SLC6A6,
NFIB, KHSRP, ATF3, SMAD2, STAT6, TJP3, ENDOG, PTPN12, PDCD4, CHKA, CDCP1, MSH3, CBS, NUAK1, SLC9A3, SLC39A4, DUT, SLC19A2, MIR21, CCND3, TXNRD1, PTPN13, SULT1A4, DACH1, HPGD,
FMNL2, SEBOX, TNS4, PRDX5, CBL, B3GALT5, IL4, FOLR1, IFNB1, RUNX3, APAF1, HDAC2, SELENOS, IL17C, PTGER4, IL1A, NFIA, TFIP11, ST14, APOC3, MYO5B, GSTM2, MUC6, TCF7L2, LAP3,
MIR221, PTPRD, CCL2, UGT2B7, NOS2, PRODH, GDF15, SLC30A5, NFE2L2, FASN, SLFN12, SLCO1A2, NFIC, NFIX, KEAP1, LGALS4, SENP2, FPGS, ITGA9, RXRA, DDIT3, TIMP1, GRPR, LY96, XRCC6,
TIMP2, LEP, LGALS3, SST, PTPN11, SOAT2, ZNF304, FSCN1, LAMP1, TRMT9B, ETS1, F11R, S100A4, GPR35, UCK2, DHFR, SLC5A11, MAP4, SMUG1, MIR192, PAK1, MDM2, HSPD1, CD4, FUT3,
NOD2, DKK4, IGFBP4, CXCL12, DTX1, TFF1, SLC23A1, MS4A12, ABCG8, ANXA2, KRT8, ITGB1, JAK2, LTBR, AURKA, IGFBP3, CSF2, LALBA, EGR1, GRP, PSMC6, CALM3, CBLIF, SNX1, CALM2,
TGFBR2, IGFBP6, CHPF, CDH22, CALM1, ITGB6, BBC3, AKR1C1, STX2, IKBKB, MAPK9, HAS3, TLCD5, PMS2, UMPS, SULT1C3, KLF5, ILK, CLDN8, DKK1, IL13, MIR215, PHB2, TLR3, NR3C1,
ABCG5, XBP1, PDZK1, CASR, CYP27B1, ACSL5, SLC60A2, TNFRSF10A, ELANE, GADD45A, MIR32, ST3GAL1, VEGFC, HDAC8, STX1A, UCK1, PRF1, FGF7, VCL, UCKL1, HPGDS, FGF19, ATP7A, NOTCH1, EIF4EBP1,
ATF4, EPHB2, TK1, MMP10, PRDX1, MUC17, FXYD3, ADHFE1, HLA-A, CASP2, BIRC3, SLC30A1, CARD17P, CD58, SULT1A3, SPIDR, SLC16A5, PPARD, CTSD, CYP2D7, OSGIN2, GLDN, CAPZA1, TSPAN8, MIR133B,
RARB, CASP4, AKR1B10, VCAM1, EEA1, MGAM, CYP2D6, ACTA1, SLC39A1, CDK2AP1, CYP1B1, BNIP3L, MYD88, CRB3, F3, CTSB, SFN, LRRC25, NOXO1, HFE, MMP1, BNIP3, UGT2B4, SPINK1, HDAC3,
PMS1, CAMP, HK2, CTU1, PLS1, WNT5A, FGFR2, GCSH, PCSK9, BCL9L, MFGE8, GSTA5, MRE11, SOCS3, SLC1A5, ADRA2A, TNFRSF12A, ANAPC10, P2RY2, M6PR, POR, HSP90B1, PAOX, GUCY2C, SLC26A6,
SLC34A2, MCMBP, WIF1, SARS1, YES1, GATA5, BAK1, WEE1, RPS6KB1, MAN1A1, MEP1A, CLDN2, LPAR2, GPRASP3, DCK, CLIC1, CERS6, CDH2, LRATD2, JUND, ST8SIA2, FBXO17, XPO1, MIR22, CAB39,
SNAI1, IFNGR1, AQP3, XAGE1B, FGF2, TGFB2, TGM2, CREB1, HINT1, TNNI3, RNASEH2A, PNLIP, H4C3, H4C2, H4C1, H4C6, H4C5, H4C4, H4C12, H4C11, H4C9, H4C8, H4C15, H4C14, ZRANB1,
H4C13, H4C16, GSR, ABCB4, DNAJB7, CXADR, SLC25A16, TNS1, CGN, CYP2B6, SREK1IP1, PI3, NUP58, SYMPK, CYP2C19, CANX, GUK1, SESN1, PKN1, NHERF4, MIR137, RBCK1, RHOB, AMD1, LASP1,
CDC25B, SLCO3A1, CD320, HPSE, FGFR4, MAPT, TYRO3, DIS3, AKR1C2, CCNB1IP1, MAP7, TMEM8B, EPHA2, NKD2, HBA1, HMGA2, B2M, BUB1B, CCR6, ST3GAL3, STARD7, COMMD10, SDC2, DLC1, GLI1,
FOXM1, LGALS1, CYP2C9, MYLK4, RPUSD2, MAP2, SELP, IL32, HDAC11, CES1, HBA2, MT1G, EIF4E, ENSA, NCAM1, BCL9, ATP8B1, TLR9, ACE2, MSN, SLC6A4, GUSB, AKT2, FUT1, ITGB8,
FOLR2, TCFL5, AKR1C4, COL18A1, CD82, ATR, SLC31A1, CLEC19A, SUMF2, SYTL5, YWHAE, NPR1, SSUH2, SMPD1, FCGRT, EPDR1, GART, TNFRSF10D, SIRT1, REG4, SIAH1, NMT1, ITGAL, OLFM4, WNT1,
SOX2, ROCK1, IER5L, BMI1, ABCC13, GPR180, CXCL1, PKM, SNAP23, PRDM2, SMAD3, AKAP12, ARHGDIB, FZD10, SLC52A3, PINX1, LGALS3BP, ATF2, ACE, LRRC24, GPR39, MIR31, PPP2CA, RIN1, ITGB7,
KCNN4, MTDH, HPD, RAD51, GCG, SPN, USF1, PRKAR2B, INSR, MX2, PTPN1, PUF60, CDK15, PLCG1, SLC27A4, SPINT1, MARVELD3, MYO18B, SULT1C2, USF2, RPTOR, LAMP2, TCN1, ARHGEF1, DUOX1,
TRRAP, ARSH, MIR214, GLS, ENC1, CLDN5, ZSCAN18, C2orf68, RAD50, REL, SLC30A4, CASP6, ADSL, STC1, TRPV5, PLG, ATG16L1, ANAPC5, GLI2, PLAAT2, PGLYRP3, CDC40, SLC29A1, LTB4R, GATA4,
HSD17B6, FRAT1, EIF2S1, GPLD1, SMS, IFNA2, CBR3, ANGPTL4, HECA, NDUFA13, CADM1, GAL3ST2, PITRM1, RDX, TNC, KIAA0753, ZDHHC1, MAP3K20, PTK2, RET, POU2AF3, BBS9, PLA2G1B, LGALS9, HSPA9,
FEM1B, CHST5, RIPK1, NUCLEOLIN, SELL, KRT19, TP53TG3, FHL2, PCCA, SAP30BP, HSD11B2, S100A10, TMSB4X, RAB8A, TM7SF3, HBEGF, IP6K3, IL22RA1, STXBP2, PCBP4, SATB1, ATIC, GOT2, SPHK1, MT2A,
CES2, HNRNPM, HMX2, TAGLN, CHFR, FAM161B, SP4, CD80, TRIB3, RGPD1, CHRDL1, SPP1, CFLAR, APOA2, NBPF10, RNH1, SELENOH, TPT1, EEF1A1, KLK14, MNX1, LYZ, ELAVL1, DVL1, BIK,
ING1, TCF7, ABCG1, SNCG, ANXA4, HMGB1, FUT2, SFRP2, TFB1M, CDC20, DUOX2, SULT1A2, POF1B, NOTO, BRCA1, DEFB1, UGGT1, MFAP3L, GLS2, ATG5, ACTN4, CXCR2, ADCY2, SLFN11, CDC16,
GRB2, CTSS, SORT1, ITGA6, SCGB1D1, ID2, PCDHGC3, CILK1, FLOT1, CDK7, SCNN1A, UHRF1, THBS1, ADA, CEACAM7, YBX1, CNR1, COLCA1, POU2AF2, GZMB, NR0B2, PCDHG@, CCNE1, FRMPD2, ELMO3,
RAB22A, SLC5A1, EIF3B, CD46, FAM133A, RPL29, CD63, DR1, SLC16A4, ETV4, ROCK1P1, ATP2C1, ODAD3, OGT, GPR162, SGK1, SERPINB1, TMPRSS4, TOX, SULT2A1, SLC15A4, ITGAV, CXCR1, SUMO1, ARL3,
PTGES, RALBP1, NFKBIE, MST1, CP, CDHR5, FOXF1, DNM2, PTHLH, TTYH2, HDGF, IL10, UFD1, CALR, B4GALNT2, IFNG, RASSF1, IMP3, MAP1LC3B, CEMIP, ASCL2, GCLC, FGFR3, GADD45B, USP22,
PATJ, CALU, TUBB6, CPA1, TRIM41, STON1, SKP2, MAP3K21, RAC2, CCNB2, CCND2, AGR2, JAK1, FGF1, DYRK1B, VANGL1, NDRG1, IQGAP1, HSF1, MLKL, CA4, UBN1, ZEB2, MIR17, TBX1,
SDCBP2, MAP2K1, RECQL5, CSGALNACT1, MAEL, PPP1R12A, UNG, EPHB4, IL15, TNFRSF9, NDRG2, SAMD14, HLA-B, SENP1, LDHA, IPCEF1, CASK, PYGB, DPY19L1, SPANXB1, TKT, PYGL, IRAK2, RAB6A, SLC10A3,
PLS3, KAT5, TNFRSF1B, PTP4A3, GIPC2, AFAP1L2, MIR15B, SEC23IP, UGT2B15, TUBA1A, REPS1, EIF5A, CHI3L1, PYGM, GAA, SLC6A1, TFB2M, LAMB2, TNFRSF6B, FUBP1, KIF11, MED8, RNASE1, TOP2B, TYR,
ADGRE5, MIR27B, ITGA1, RALA, SLCO6A1, SLC22A3, DHDH, PPP1R15A, CIAPIN1, BRD8, POLI, CD34, LDLR, RNASET2, PRAG1, LMNB1, ONECUT1, MMP3, P4HB, RIPK3, CTRL, LCN2, C3, SLC43A2, DNMT3A,
NDUFC2, AKR1C3, ABCB11, FGFR1, HGS, SDHAF2, SLC22A8, PYY, DICER1, MUTYH, IGF2R, NANOG, CCK, CLPP, ERVW-1, HK1, RELB, RNF26, RETNLB, SLC52A1, PTGS1, LIN28B, NR5A2, SMO, USP5,
SCNN1G, ST3GAL4, YPEL3, GTSE1, PRNP, ASCC3, KDM3A, YBX3, ANGPT2, CDKN2B, CYP2C8, THSD1, ZNF148, WNT2B, UGT2A3, CALB1, H3-4, RPS6, PTGDR, STK31, DSG2, KHDRBS1, PAK4, WNT2, COPS5,
BAG1, SDC1, KDM4B, MGAT3, DEFA6, APOE, PDGFB, ATG7, IFT38, SREBF1, CCNG2, RHOA, NPM1, PYCR1, APOBEC1, RRM2, NOCT, DDR1, ZDHHC9, CYTH2, KLRK1, ENO1, ADAM17, CD59, MBL2,
ADAM19, ATF6, DGCR8, APOL6, TEX2, EPM2AIP1, LTA4H, ITGA5, CYP26A1, NANOS1, EEF2, NME1, PON2, CD226, WSB2, SDF4, ABCC5, ACTN1, PIK3R3, APRT, MTSS1, DNAJB8, TCF4, AP3S1, MYO6,
RCC1, G6PD, ACO1, ALDH1A1, UGCG, CALB2, ERN2, P2RY4, HSPA1A, FHIT, SFRP1, CTNNA1, SLC13A2, CXCL5, SEMA3F, DCC, BCKDHB, HDAC6, E2F3, UPRT, HNMT, TWIST1, CENPF, MYO9A, CREBBP,
HSPA8, FAM13A, BOC, RBP1, EZH2, BCAT1, TPGS2, OMG, PTK6, LGALS8, RGCC, MAP2K4, TCF12, WDR81, FUT4, TPM1, UBE2Q1, UBE2Q2, ING5, ZNF703, BRAF, ING3, C1GALT1, BAG3, MIR26B,
STRADB, GPA33, MCRS1, BTBD3, LPAR5, MELK, LPAR4, PLEKHG6, CDC14B, RFC5, RNF125, TAF12, SEMA4F, NKD1, HHIP, HDAC4, UBE2H, SUFU, PGM1, EPHA1, RFC3, OSBPL1A, RFC4, MACC1, RAB2B,
PSMA5, ATP2A3, ST6GALNAC1, SPINK4, TMPRSS15, NEK2, TRAK1, TNFRSF19, PPP1R1C, CTPS2, SRPK1, ABCA2, MPP3, DKK3, GPR132, MAP3K1, RTEL1, GAL3ST4, BEST4, GAL3ST3, VSIR, NUBP1, NSL1, GRK5, CHMP2A,
FGF18, GML, COX6B1, BRS3, ACKR3, MYBL2, DEAF1, MIR186, CCNY, CTHRC1, RAB25, SIGLEC11, LMO7, ZBTB7A, TKTL1, AGFG1, KHK, ABCA10, MTO1, MARCKSL1, NPR2, STK3, PA2G4, GLI3, ZFYVE9,
GSTM5, MEX3D, TP73, KDM4D, ABCA9, RHOBTB1, SLC6A14, SNX18, GALNT1, PON3, SLC15A2, PDGFRL, CLEC4G, ONECUT2, B4GALNT3, HEMGN, LCP1, KIF23, STK26, GAGE12G, NEK8, RALY, ABCA6, CPA5, MIER1,
FCGR3A, POLR3D, AGO2, MYL12A, MTMR3, ABCA5, KIF15, TRAPPC4, GINS4, S100P, BARD1, PTP4A1, SEPTIN1, PSMD4, DNAJC10, CUX1, AKT3, RARS2, SASH1, HSP90AB1, SH3PXD2A, KLK6, MEPE, RAN, RFC1,
E2F4, FCGR1A, FOXO4, SLC9A1, EXTL3, ABCA8, VANGL2, S100A5, TIPIN, RAP1B, LRRC3B, HAS2, KIFC1, C1GALT1C1, CEACAM8, PATZ1, TRADD, ERCC3, PIK3CG, NCF4, PSMD10, CPSF6, ALDH4A1, CALD1, HNRNPK,
RGS11, SLC39A14, HLA-C, CREB3L4, VAV1, ARVCF, GLRX3, OXA1L, EPS8, ZBTB16, B4GALT1, SCIN, MAP3K9, ACAP1, RPS19, BMF, ABO, EEF1D, RAP2A, BNIP2, VRK1, PSMB10, ANTXR1, TBPL1, CDK20,
PAGE5, RAD17, RAB3IL1, PSAT1, TENT4A, SESN2, MGAT2, IL1R1, G3BP1, RPL39, DDX6, NNAT, CPLX1, PALS1, NIPSNAP3B, RANGAP1, JAK3, CD164, MED17, ABCA7, PFAS, NLK, REPS2, JAG1, ITGA3,
ELOVL4, BMPR2, NBL1, MMD, SCGB2A1, D2HGDH, LLGL2, TWNK, B4GALNT1, FYN, CACYBP, PSMB3, TPX2, KCNH6, NBR1, CPLX2, DMBT1, SOX13, RPS27L, GPAM, MIR4315-2, MIR4315-1, IL18BP, DFFB, ATP1B1,
CTSL, NAT1, ESRP1, GINS2, QRSL1, SERPINB5, RAB2A, FZD7, CTNND2, GRIN3B, SMPD3, SHF, CSF2RA, PRPS2, NOG, SLC8A2, CHD1L, BMX, PARP2, KIF20B, HDC, BAMBI, GRIN1, H1-5, CHST14,
CCT8, MYB, TUB, CNN1, TLE4, DNAJA4, ADAMTS15, TOM1L1, MIR93, HOPX, TACR1, IGHA1, THAP11, ITGAX, SYNJ2BP, CCNH, NLRP9, RP9, GUCY2F, SFRP5, NPPC, PIP4K2B, CYP2F1, PSD, TNFAIP3,
CAMK2N2, POU2F1, CRABP1, CHSY1, IL22RA2, RBL2, SP3, SLC16A3, HACD3, CXCL9, EHD2, RUVBL2, CELF2, MCC, PTTG1, LGALS7B, HMGB2, MLLT1, RNF34, FBXO44, MIRLET7E, ADAMTS18, SELENOW, ITGB2, MED25,
PAQR3, RANBP2, WDR83, OR10A4, E2F8, NELL2, SPANXA1, SPANXA2, EPS15, EIF3E, RFX5, CHSY3, TP53AIP1, SERTAD1, AP1M2, BAD, ST3GAL2, MYT1, ECRG4, BOK, PPAN, SAMD9L, SRM, XAGE2, FBXW11,
AMBRA1, SLC6A13, TEX15, ADGRG6, AP2M1, EPB41L4A, FBXL15, VCX, IK, TRPM1, VDAC1, VCX2, PCOLCE, H3C7, H3C8, H3C4, H3C12, H3C11, H3C2, ZBTB4, GSN, HYCC1, CTCF, VCX3B, PASK,
USHBP1, CHD7, DOCK1, NEURL1, GNGT1, PLEKHO1, MED19, VCX3A, PIK3C3, GIPC3, CDC73, TNFRSF25, LPO, LYPD3, CTSA, AHRR, SNPH, HELZ, PDCD2, CEACAM3, LGMN, MSI2, INSL6, NFE2L3, H3C6,
DUSP10, SERPINB8, GGA2, FOXN1, NOD1, PHLPP2, RBMX, WNT8B, GRM8, BATF2, RPL3, CORIN, H3C3, DDX3X, H3C10, HDAC10

Gene set: colorectal cell line
